Organism: Homo sapiens
Source: ChEA3 tissue library, pancreas
Content: genes co-expressed with the factor in samples of this tissue

Co-expressed genes (300):
AZU1P1, OR2L2, IGLV3-24, IGKV3-34, RP11-393B14.2, IGLVIV-65, NEFLP1, MAGEB5, HMGN1P5, CALCP, RP11-294J22.5, TRAV23DV6, MRM3P2, ELK2AP, AC015922.5, MARK3P1, IGKV1-8, RP5-1055C14.6, RPSAP50, MRGPRD, IGKJ2, IGKV3D-11, LINC03043, RBMXL3, KIR2DL2,
RP11-299L17.1, PSMA8, TMA16P1, AC103563.4, MTCO1P48, KRT126P, USP9YP14, AC084121.17, PPP1R11P2, RP11-569D9.5, GPR45, MYH8, OR10AH1P, RP6-60B16.1, DAMA-236L13.19, ATP1B3P1, RP11-56M3.1, OR52K3P, AC008280.3, Z83313.1, OR5AK3P, KRT35, TRGJP2, AP000361.2, RP11-321E2.2,
XXBAC-BPG170G13.31, RP11-712B9.5, RP11-876N24.1, KRTAP4-1, GUSBP6, SIRPD, TRAV4, C5orf52, PABPC1L2B, KIF2B, CCR12P, GPRC6A, FO538757.2, TRBV11-1, RP11-465I4.3, OR7E22P, DDX11L16, CCL3L1, C1orf87, RP11-530N7.2, KRT18P12, PEBP4, RP11-272L13.4, RAD51AP2, MCF2,
RP11-566K19.11, TRAV8-2, RP4-613B23.5, SPATA31E3P, HMGB3P17, CFAP161, TRDN, CTD-2319I12.10, PRSS55, CLUHP10, LENEP, RP11-54D18.4, HSF5, TSNAX-DISC1, TLR5, DDX11L1, AC069368.3, IGKV1D-13, RP11-690C23.5, RP4-764D2.1, LCN6, TRBV18, DNAJB3P, EGLN1P1, PTGDR,
TRBV7-3, LILRA3, RP11-4K3__A.3, CTD-2013N17.1, LOC100421166, TRAV1-2, RPL37AP1, RP11-241F15.10, AC006538.4, RP11-371E8.4, PAPOLB, IGHV5-51, IGLV4-69, RP4-713B5.2, OR2L1P, FAM201B, CTSG, CCR3, BMX, EFCAB13, HSD17B3, OR13D3P, COX4I2, MT-ND2, SMPD4P1,
C8B, CTB-33G10.1, CTD-2547E10.6, RP11-294C11.5, CDKL4, RP4-559A3.7, IGHV3-53, IGHV4-4, TRBV5-1, AL358113.1, CPNE5, RP11-142C4.5, VN1R110P, MUSK, OGN, DDX11L9, IL18RAP, RP1-179P9.3, AC016700.6, SEC14L5, DDX11L5, GCOM1, TRBV28, ADAMTS20, BEND2,
ABCD2, CCDC73, DGKZP1, CCT8L2, RNF212B, RP11-213G2.1, WIZP1, TREML4, IGLV2-11, CH17-262H11.1, CD1E, CHRNA2, TOMM20P2, GARIN1B, MYCT1, NCBP2L, ALOX12, DADB-110M10.7, XXBAC-BPG32J3.19, MEIKIN, MPL, SEPTIN5, LYVE1, RBBP4P2, OR2W3,
ASS1P1, MTURN, COL24A1, LY6G6E, ITGB3, GPR55, GIPC3, PKHD1L1, KIR3DL2, HTR2A, RP11-542C16.2, CEACAM4, SP7, PRKAR2B, CLEC1A, RNF17, ANKRD36BP1, RP11-177C12.1, SETP3, RP11-64D22.1, FCRLA, PZP2P, VWFP1, ESAM, GNGT1,
AGGF1P1, SH3BGRL2, HEATR9, TDRD10, SCN10A, RP11-142C4.4, CIMAP1A, CD46P1, STON1-GTF2A1L, CLEC9A, IGLV1-44, WIPF1, TRGV10, HACD4, PTPRJ, PTGS1, KIF2A, CD80, PTCRA, PTP4A2P2, SLAMF1, MTRNR2L2, MYBPC2, HCG4P3, STON1,
RHOBTB1, TUBB1, LRRC32, NEXN, NDUFAF4P3, TRBV4-1, ANGPT1, CCDC92, RABGAP1L, TUBAL3, RP3-370M22.8, ANKRD28, CLEC12A, JAM3, TRAV25, SLC9A9, IGKV2D-29, EHD3, TMED10P2, EFHC2, RP11-206L10.8, KLRC4-KLRK1, CMTM2, RP11-1094M14.8, ARMC3,
PCP2, RP11-1021N1.1, MED12L, H1-12P, GRAP2, TLN1, VEPH1, TRPC6, DNM3, AC006116.27, DMTN, SPIC, P2RY12, MMD, FAXDC2, SCGB1C2, MPIG6B, CEACAM21, AKAP19, GNAZ, CBX3P2, MARCHF2, PPP1R17, SLC8A3, PITPNM2,
CLK3P2, TPTE2P5, AKR1C5P, TNNC2, SLC24A3, ENKUR, IPCEF1, AC254944.1, MBNL1, LIMS1, GP6, AC073063.10, PYHIN1, FXYD1, SEMA4D, ABLIM3, RRM2P3, SHROOM4, RP11-603B24.1, GLCE, ANKRD35, TRIM40, DOK6, XXBAC-BPG32J3.20, RNF11

Transcription factor: BHLHE22 (basic helix-loop-helix family member e22)
